Disease: familial juvenile hyperuricemic nephropathy 3
Species: Rattus norvegicus
Database: Rat Genome Database disease ontology annotations
Description: An autosomal dominant tubulointerstitial kidney disease characterized by high serum uric acid and chronic renal failure with autosomal dominant inheritance that has material basis in linkage to a 5.5 Mb region on chromosome 2p22.1-p21 between SNPs rs372139 and rs896986.
Identifier: DOID:0070732
Synonyms: familial juvenile hyperuricemia nephropathy-3; familial juvenile hyperuricemic nephropathy 3; HNFJ3; hyperuricemic nephropathy, familial juvenile type 3
Parent terms: is a autosomal dominant tubulointerstitial kidney disease
Evidence codes: ISO sequence orthology

Genes annotated directly (1):
- Hnf1b (HNF1 homeobox B): ISO from ClinVar PMID:19639018
